Set: PMC6987486 F2
Species: Homo sapiens
Database: Enrichr library PFOCR Pathways 2023
Study: PMC6987486
Set type: genes read from a pathway figure of a published paper
Resource: https://pfocr.wikipathways.org/

Genes (20):
BMP1 CCN4 FAS HGF IL10 IL6 LEF1 MYC SFRP1 SFRP2 SFRP4 TGFB1 TNF WNT1 WNT16 WNT3 WNT3A WNT5A WNT6 WNT7B
